Organism: Homo sapiens
Source: miEAA, miRWalk GO mature

microRNAs (6):
- hsa-miR-320a-3p
- hsa-miR-124-3p
- hsa-miR-335-5p
- hsa-miR-155-5p
- hsa-miR-26b-5p
- hsa-miR-802

microRNA set: GO0003081 regulation of systemic arterial blood pressure by renin angiotensin
